Gene set: TLR4 signaling and tolerance
Species: Homo sapiens
Database: Harmonizome dataset WikiPathways Pathways 2024
Link: https://www.wikipathways.org/pathways/WP3851.html
Set type: pathway
Association: protein-pathway associations from curated pathways
Measurement: association by literature curation

Genes (28):
RIPK1, TLR4, TAB2, CXCL8, IFNB1, TNF, IKBKB, IRAK4, TRAM1, IRAK3, TBK1, CHUK, IKBKG, TICAM1, TRAF6, TAB1, NFKB1, IKBKE, MYD88, IL6, NFKBIA, IRF3, TIRAP, TRAF3, IRAK1,
INPP5D, IRF7, MAP3K7
